# Shu complex

Organism: Candida albicans SC5314
Source: Gene Ontology annotations
Aspect: cellular component
Evidence codes: IEA electronic annotation

A protein complex involved in error-free DNA post-replication repair (PRR). In Saccharomyces cerevisiae the complex contains Csm2p, Psy3p, Shu1p, and Shu2p.

Genes annotated directly (1):
- CAALFM_C107610CA (uncharacterized protein): part of, IEA

Identifier: GO:0097196
Parent terms: is a protein-containing complex
